Set: shiga
Species: Homo sapiens
Database: Harmonizome dataset GeneRIF Biological Term Annotations
Set type: biological term
Association: gene-biological term associations from literature-supported statements describing functions of genes
Measurement: association by literature curation

Genes (27):
ABCA1, GBF1, SYK, ANXA1, GOLIM4, MAPKAPK2, ADRB3, ARL1, CXCL8, MAPK14, A4GALT, EGFR, EIF2AK2, CLTC, APCS, F3, LCN2, ARFRP1, IFNG, STAT1, CX3CL1, C3, AGT, SELP, ANXA2,
TGOLN2, RAB43
